Gene set: PMC6069689-12859 2018 2183 MOESM5 ESM.xlsx-TCPA OncoPanel Overlap-AKT1 AKT1
Species: Homo sapiens
Database: Enrichr library Rummagene kinases
Study: PMC6069689
Set type: gene sets mined from supplementary tables of open-access papers
Resource: https://rummagene.com/

Genes (47):
AR ARAF ARID1A ATM BAP1 BCL2 BCL2L1 BRAF BRCA2 CCND1 CCNE1 CDH1 CDK1 CDKN1A CDKN1B CHEK2 CTNNB1 EGFR ERBB2 ERBB3 ESR1 GATA3 KDR KIT MAP2K1
MAPK1 MET MSH2 MSH6 MTOR NF2 NOTCH1 NRAS PIK3CA PIK3R1 PTEN RAF1 RB1 SMAD4 SRC STAT3 STK11 SYK TP53 TSC1 TSC2 VHL
